Phenotype: abnormal liver morphology
Species: Xenopus laevis
Database: Xenbase phenotype annotations
Description: Any unspecified morphological anomaly of the liver, such as, for example, abnormal shape or colour.
Identifier: XPO:0102426
Synonyms: abnormal morphology of liver

Genes whose perturbation gives this phenotype (1):
- wnt11b.L (wingless-type MMTV integration site family, member 11B L homeolog): morpholino injection PMID:18981481
